GeneRIF Biological Term Annotations
Organism: Homo sapiens
Source: Harmonizome
Statements describing functions of genes distilled from biomedical publications

stk33: KRAS, STK33
  serine/threonine kinase 33.  (NCBI Entrez Gene Database, 65975)
anks6: ANKS6, INVS, NEK8, NPHP3
  ankyrin repeat and sterile alpha motif domain containing 6.  (NCBI Entrez Gene Database, 203286)
tff3modulated: TFF3, TWIST1
antiiia: F10, F2
nap1l2: NAP1L1, NAP1L2, NAP1L4
  nucleosome assembly protein 1-like 2. The protein encoded by this intronless gene is a member of the nucleosome assembly protein (NAP) family. The encoded protein represents a class of tissue-specific factors that interact with chromatin to regulate neuronal cell proliferation. [provided by RefSeq, Jan 2011] (NCBI Entrez Gene Database, 4674)
xingjiang: IL1A, IL1B
rgmb: BMP7, HJV, HGF, NEO1, RGMA, RGMB
  repulsive guidance molecule family member b. RGMB is a glycosylphosphatidylinositol (GPI)-anchored member of the repulsive guidance molecule family (see RGMA, MIM 607362) and contributes to the patterning of the developing nervous system (Samad et al., 2005 [PubMed 15671031]).[supplied by OMIM, Apr 2009] (NCBI Entrez Gene Database, 285704)
tgfbetatgfbeta: TGFBR1, USP4
edc3: DDX6, EDC3
  enhancer of mRNA decapping 3. EDC3 is associated with an mRNA-decapping complex required for removal of the 5-prime cap from mRNA prior to its degradation from the 5-prime end (Fenger-Gron et al., 2005 [PubMed 16364915]).[supplied by OMIM, Mar 2008] (NCBI Entrez Gene Database, 80153)
pvl: CDKN2A, IL10, SLC1A2, TNF
trip10: FNBP1, TRIP10
  thyroid hormone receptor interactor 10.  (NCBI Entrez Gene Database, 9322)
siglec6: LEP, PAEP, SIGLEC6
  sialic acid binding Ig-like lectin 6.  (NCBI Entrez Gene Database, 946)
urokinasedirected: PLAU, TYK2
kinaseserinethreonine: MYOC, PTK2
rbm6: RBM10, RBM5, RBM6
  RNA binding motif protein 6.  (NCBI Entrez Gene Database, 10180)
safb2: SAFB, SAFB2
  scaffold attachment factor B2.  (NCBI Entrez Gene Database, 9667)
aiiinitiated: PRKCA, PRKD2
m65: CD163, KRT18
x1000: ADIPOQ, LEP
promotersuppressor: MET, PTEN
xage1bbased: IGHG1, IGKC, XAGE1B
c5b9af488: C5, C9, CD59
chst6: CHST6, GSN, TGFB1, TGFBI
  carbohydrate (N-acetylglucosamine 6-O) sulfotransferase 6. The protein encoded by this gene is an enzyme that catalyzes the transfer of a sulfate group to the GlcNAc residues of keratan. Keratan sulfate helps maintain corneal transparency. Defects in this gene are a cause of macular corneal dystrophy (MCD). [provided by RefSeq, Jan 2010] (NCBI Entrez Gene Database, 4166)
znf300: EGR1, IL2RB, SPI1, ZNF300
  zinc finger protein 300. The protein encoded by this gene is a C2H2-type zinc finger DNA binding protein and likely transcriptional regulator. The function of this protein is not yet known. Three transcript variants encoding different isoforms have been found for this gene.[provided by RefSeq, Mar 2010] (NCBI Entrez Gene Database, 91975)
klf15: KLF11, KLF15, UCP1
  Kruppel-like factor 15.  (NCBI Entrez Gene Database, 28999)
znf676: CTC1, ZNF676
  zinc finger protein 676.  (NCBI Entrez Gene Database, 163223)
tfrs: KLRG1, TFRC
caov3: ADM, JUN, MAPK8, PTGS2, ROCK1, STAT3
mir212mir132: CD40LG, MIR125B1, MIR17HG, MIR99A, MIRLET7C
afg3l2: AFG3L2, MT-CO1, LONP1, SPG7, STAR
  AFG3-like AAA ATPase 2. This gene encodes a protein localized in mitochondria and closely related to paraplegin. The paraplegin gene is responsible for an autosomal recessive form of hereditary spastic paraplegia. This gene is a candidate gene for other hereditary spastic paraplegias or neurodegenerative disorders. [provided by RefSeq, Jul 2008] (NCBI Entrez Gene Database, 10939)
